Organism: Sus scrofa
Source: Gene Ontology annotations
Aspect: biological process
Evidence codes: IBA biological aspect of ancestor; IEA electronic annotation

Genes annotated directly (1):
- ACOX1 (acyl-CoA oxidase 1): involved in, IBA; IEA

Genes annotated directly: involved in, IBA (5):
- ACSL1 (acyl-CoA synthetase long chain family member 1)
- A0A286ZVQ0
- ACOT6 (acyl-CoA thioesterase 6)
- PEX2 (peroxisomal biogenesis factor 2)
- ACOX2 (acyl-CoA oxidase 2)

Genes annotated directly: involved in, IEA (5):
- ABCD1 (ATP binding cassette subfamily D member 1)
- ABCD2 (ATP binding cassette subfamily D member 2)
- ACSBG1 (acyl-CoA synthetase bubblegum family member 1)
- ABCD3 (ATP binding cassette subfamily D member 3)
- SLC27A5 (solute carrier family 27 member 5)

Further genes annotated to more specific terms (14):
- ELOVL2 (ELOVL fatty acid elongase 2)
- ELOVL1 (ELOVL fatty acid elongase 1)
- ELOVL7 (ELOVL fatty acid elongase 7)
- TECR (trans-2,3-enoyl-CoA reductase)
- HACD4 (3-hydroxyacyl-CoA dehydratase 4)
- HACD2 (3-hydroxyacyl-CoA dehydratase 2)
- TECRL (trans-2,3-enoyl-CoA reductase like)
- ELOVL4 (ELOVL fatty acid elongase 4)
- ELOVL3 (ELOVL fatty acid elongase 3)
- ELOVL5 (ELOVL fatty acid elongase 5)
- HACD3 (3-hydroxyacyl-CoA dehydratase 3)
- HACD1 (3-hydroxyacyl-CoA dehydratase 1)
- ELOVL6 (ELOVL fatty acid elongase 6)
- ABCD4 (ATP binding cassette subfamily D member 4)

GO term: very long-chain fatty acid metabolic process
The chemical reactions and pathways involving a very long-chain fatty acid. A very long-chain fatty acid has an aliphatic tail containing more than 22 carbons.
Identifier: GO:0000038
Synonyms: very long chain fatty acid metabolic process; very-long-chain fatty acid metabolic process; very-long-chain fatty acid metabolism
Parent terms: is a fatty acid metabolic process
Child terms with annotated genes: very long-chain fatty acid catabolic process (5); very long-chain fatty acid biosynthetic process (13)
